Fetal Development-L2-Eye-Photoreceptor Cells
Homo sapiens, Enrichr library Azimuth 2023

Set type: marker genes of a cell type
Resource: https://azimuth.hubmapconsortium.org/

Genes (9):
ZNF385B SYT1 GALNT13 MARCHF1 FSTL5 EYS RORB MPPED2 CADPS
